PMC6199630 F12
Homo sapiens, Enrichr library PFOCR Pathways 2023

Study: PMC6199630
Set type: genes read from a pathway figure of a published paper
Resource: https://pfocr.wikipathways.org/

Genes (16):
- ERBB3 (erb-b2 receptor tyrosine kinase 3)
- MTOR (mechanistic target of rapamycin kinase)
- ATF2 (activating transcription factor 2)
- MEF2C (myocyte enhancer factor 2C)
- AKT1 (AKT serine/threonine kinase 1)
- IRS1 (insulin receptor substrate 1)
- PTEN (phosphatase and tensin homolog)
- GSK3B (glycogen synthase kinase 3 beta)
- PDK1 (pyruvate dehydrogenase kinase 1)
- RHO (rhodopsin)
- AKT2 (AKT serine/threonine kinase 2)
- IGF1R (insulin like growth factor 1 receptor)
- SRC (SRC proto-oncogene, non-receptor tyrosine kinase)
- ERBB2 (erb-b2 receptor tyrosine kinase 2)
- BRAF (B-Raf proto-oncogene, serine/threonine kinase)
- CDC42 (cell division cycle 42)
